Organism: Pseudomonas aeruginosa PAO1
Source: Gene Ontology annotations
Aspect: biological process
Evidence codes: IBA biological aspect of ancestor

Genes annotated directly (2):
- PA0799 (helicase): involved in, IBA
- PA3308 (RNA polymerase-associated protein RapA): involved in, IBA

GO term: heterochromatin formation
An epigenetic gene silencing mechanism in which chromatin is compacted into heterochromatin, resulting in a chromatin conformation refractory to transcription. This process starts with heterochromatin nucleation, its spreading, and ends with heterochromatin boundary formation.
Identifier: GO:0031507
Synonyms: chromatin silencing; chromatin-mediated silencing; establishment of heterochromatin architecture; heterochromatin assembly
Parent terms: is a cellular component assembly; is a negative regulation of gene expression, epigenetic; is a heterochromatin organization
